# epicardium-derived cardiac fibroblast cell development

Organism: Rattus norvegicus
Source: Gene Ontology annotations
Aspect: biological process
Evidence codes: ISO sequence orthology

The process whose specific outcome is the progression of an epicardial-derived cardiac fibroblast over time, from its formation to the mature state. A epicardial-derived cardiac fibroblast is a connective tissue cell of the heart that arises from the epicardium and secretes an extracellular matrix rich in collagen and other macromolecules.

Genes annotated directly (1):
- Tgfbr3 (transforming growth factor beta receptor 3): involved in, ISO

Further genes annotated to more specific terms (3):
- Pdcd4 (programmed cell death 4)
- Spry1 (sprouty RTK signaling antagonist 1)
- Mir21 (microRNA 21)

Identifier: GO:0060939
Parent terms: is a cardiac fibroblast cell development; part of epicardium-derived cardiac fibroblast cell differentiation
Child terms with annotated genes: epithelial to mesenchymal transition involved in cardiac fibroblast development (3)
